vasculogenesis (GO:0001570)
Danio rerio, FishEnrichr library GO Biological Process GeneRIF

Set type: genes linked to the term through PubMed papers that mention both

Genes (10):
- 192346
- cdh5 (cadherin 5)
- ctnnb1 (catenin beta 1)
- etsrp (ETS1-related protein)
- f10 (coagulation factor X)
- fli1 (Fli-1 proto-oncogene, ETS transcription factor)
- fli1rs (Fli-1 proto-oncogene, ETS transcription factor-related sequence)
- lef1 (lymphoid enhancer binding factor 1)
- vegfaa (vascular endothelial growth factor Aa)
- wnt8a (wingless-type MMTV integration site family, member 8a)
